Organism: Homo sapiens
Source: CellMarker 2.0
Tissue: Bile duct
Condition: Cholangiocarcinoma

Marker genes (2):
- CD7 (CD7 molecule): experiment (PMID 33841428)
- CD3D (CD3 delta subunit of T-cell receptor complex): experiment (PMID 33841428)

Cell type: T cell, Bile duct, Cholangiocarcinoma
Cell Ontology: CL:0000084
Papers: PNOC Expressed by B Cells in Cholangiocarcinoma Was Survival Related and LAIR2 Could Be a T Cell Exhaustion Biomarker in Tumor Microenvironment: Characterization of Immune Microenvironment Combining Single-Cell and Bulk Sequencing Technology. Frontiers in immunology 2021 (PMID 33841428)
